BEST3 (Homo sapiens): relations recorded in curated interaction databases

BEST3 interacts with GSC2 (IntAct/BioGRID) [PMID 32296183].